mitochondrial DNA depletion syndrome
Mus musculus, Alliance of Genome Resources disease annotations

A mitochondrial metabolism disease that is characterized by significant reduction in mitochondrial DNA in affected tissues, resulting in impaired mtDNA-encoded protein synthesis and energy production in the affected tissues and organs.

Identifier: DOID:0070329
Synonyms: mitochondrial DNA depletion syndromes; mtDNA depletion syndrome
Parent terms: is a mitochondrial metabolism disease
Child terms with annotated genes: mitochondrial DNA depletion syndrome-21 (1); mitochondrial DNA depletion syndrome 16 (1); mitochondrial DNA depletion syndrome 16B (1); mitochondrial DNA depletion syndrome 17 (1); mitochondrial DNA depletion syndrome 18 (1); mitochondrial DNA depletion syndrome 19 (1); mitochondrial DNA depletion syndrome 20 (1); mitochondrial myopathy and ataxia (1); mitochondrial DNA depletion syndrome 3 (5); Alpers-Huttenlocher syndrome (2); mitochondrial DNA depletion syndrome 5 (1); mitochondrial DNA depletion syndrome 6 (4); mitochondrial DNA depletion syndrome 9 (1); mitochondrial DNA depletion syndrome 11 (1); mitochondrial DNA depletion syndrome 12a (1); mitochondrial DNA depletion syndrome 13 (1); Sengers syndrome (5); mitochondrial DNA depletion syndrome 12b (3); mitochondrial DNA depletion syndrome 14 (1); mitochondrial DNA depletion syndrome 15 (1); Mitochondrial DNA Depletion Syndrome, MNGIE Type (4); Mitochondrial DNA Depletion Syndrome, Myopathic Form (1); Mitochondrial DNA Depletion Syndrome, Hepatocerebral Form, Autosomal Recessive (1)
Evidence codes: IEA electronic annotation; TAS traceable author statement

Associated genes (3):
- Mpv17 (MpV17 mitochondrial inner membrane protein): implicated via orthology, IEA based on Mpv17 (Dme), mpv17 (Dre)
- Slc25a10 (solute carrier family 25 (mitochondrial carrier, dicarboxylate transporter), member 10): implicated via orthology, IEA based on DIC1 (Sce)
- Twnk (twinkle mtDNA helicase): implicated, TAS (Twnk<tm1.1Suom>) PMID:32737078

Further genes annotated to more specific terms (26):
Agk, Aqp4, Dguok, Fbxl4, Guk1, Lig3, Mgme1, Mpv17l, Mpv17l2, Mrm2, Msto1, Opa1, Polg, Polg2, Pxmp2, Rrm2b, Slc25a21, Slc25a31, Slc25a4, Slc25a5, Sucla2, Suclg1, Tfam, Timm29, Tk2,
Tymp
